Reactome Pathways 2024
Organism: Homo sapiens
Source: Harmonizome
Sets of proteins participating in pathways from Reactome, updated for 2024

## Defective AHCY causes HMAHCHD
Genes: AHCY

## Defective NEU1 causes sialidosis
Genes: CTSA, GLB1, NEU1

## vRNA Synthesis
Genes: BLOC1S6, GNL3, PARP1, PBRM1, ZNF384

## Interconversion of 2-oxoglutarate and 2-hydroxyglutarate
Genes: ADHFE1, D2HGDH, L2HGDH

## Biosynthesis of protectins
Genes: ALOX15, CYP1A1, CYP1A2, LTA4H

## Synthesis and processing of ENV and VPU
Genes: FURIN, LOC124904439

## Defective Mismatch Repair Associated With MSH6
Genes: MSH2, MSH6

## Defective MAN1B1 causes MRT15
Genes: MAN1B1

## ATP sensitive Potassium channels
Genes: ABCC8, ABCC9, KCNJ11, KCNJ8

## rRNA modification in the mitochondrion
Genes: MRM1, MRM2, MRM3, MTERF4, NSUN4, TFB1M

## Defective CYP26C1 causes FFDD4
Genes: CYP26C1

## GDP-fucose biosynthesis
Genes: FCSK, FPGT, FUOM, GFUS, GMDS, SLC35C1

## Defective MTRR causes HMAE
Genes: MTR, MTRR

## Defective ALG14 causes ALG14-CMS
Genes: ALG13, ALG14

## Biosynthesis of DPAn-3-derived maresins
Genes: ALOX12, ALOX5

## Defective ALG1 causes CDG-1k
Genes: ALG1

## Assembly of Viral Components at the Budding Site
Genes: CALR, CANX, XK, ZNF384

## Loss of MECP2 binding ability to 5mC-DNA
Genes: BDNF, HDAC1, MECP2, SIN3A

## Defective ABCA3 causes SMDP3_5683678
Genes: ABCA3

## Defective SERPING1 causes hereditary angioedema
Genes: F12, KLKB1, SERPING1

## Synthesis of GDP-mannose
Genes: GMPPA, GMPPB, HK1, MPI, PMM1, PMM2

## Defective PGM1 causes PGM1-CDG
Genes: PGM1

## PKB-mediated events
Genes: AKT2, PDE3B

## cRNA Synthesis
Genes: BLOC1S6, GNL3, PBRM1, ZNF384

## Defective FMO3 causes TMAU
Genes: FMO3

## Defective TPMT causes TPMT deficiency
Genes: TPMT

## Defective F8 sulfation at Y1699
Genes: F8, TPST1, TPST2

## Formation of lateral plate mesoderm
Genes: BMP4, FOXF1, GATA4, IHH, SHH

## Defective factor IX causes thrombophilia
Genes: F10, F8, F9

## Defective CYP27A1 causes CTX
Genes: CYP27A1

